TMEM205
Homo sapiens, miEAA, NPInter precursor

microRNAs (3):
hsa-mir-107 hsa-mir-29c hsa-mir-6838
